MP_INCREASED_SENSORY_NEURON_NUMBER
Mus musculus, MSigDB 2026.2.Mm, Mammalian Phenotype Ontology

greater than normal numbers of cells that innervate an effector (muscle or glandular) tissue and are responsible for transmission of sensory impulses

Exact source: MP:0006006

Members (41):
Lrrn1 Cdkn1b Atoh7 Map3k1 Vangl2 Jag1 Foxn4 Mapk8 Ptk7 Hes1 Ngfr Panx1 Gsdme Hes5 Six1 Notch1 Pdcd1 Nog Pou4f2 Ncam1 Jag2 Gdf11 Nr2f1 Spry2 Dscaml1
Ptf1a Gfi1 Epor Eya1 Prph2 Fgfr3 Barhl2 Chd7 Kif5c Emx2 Fgfr1 Dscam Neurod1 Bax Rorb Nrl
